# NFATC1 (nuclear factor of activated T cells 1)

Organism: Homo sapiens
Source: ChEA3 tissue library, osteoblast
Content: genes co-expressed with the factor in samples of this tissue

Co-expressed genes (300):
LRRC73, RANBP9, ITGB7, CAMKK2, HGSNAT, ATP11A, ZMIZ1, ARL2BP, NFIX, WASF2, RARG, ITGBL1, MDFIC, MARF1, SKI, RAPH1, ARMCX2, ABCC1, WIPF1, TGOLN2, CMKLR1, FYRD1, SHISAL1, SH3D19, RP11-295K3.1,
PTPN21, TMEM43, NAPEPLD, ANKRD29, GLIS2, ATF7, ARHGEF10, VPS36, LHFPL6, SERTAD2, KIFAP3, HMGB3P7, PABPC4, COPZ2, OLFML1, FCHSD2, GREM2, EIF4G3, KDM1B, TEAD1, WNK1, BACE1, RP11-266L9.3, GLT8D1, CTSD,
NFE2L2, PLBD2, AUTS2, DAG1, PRRX1, ZMYND11, MDGA1, ITGB5, SLC23A2, IRX5, MAP1A, SH3BP5, ABCA2, AHCYL1, ADIRF, GPATCH8, PNMA1, WASL, SLC25A43, KCND3, RP11-266L9.6, PRDX1P1, CXXC5, WIPF2, AC009120.3,
TIMP2, BMERB1, CTSO, DAB2, KIAA1217, GPR107, RABGEF1, VPS26B, MON1B, SCML2P2, ENG, APLP2, SOX6, TAF1, ADD3, CCDC92, PABPC5, FAM120A, STIM2, RAB30, SH2D4A, PCDHGC3, NGEF, SLC12A1, RP3-454G6.2,
PMP22, SIK3, ZNF664, XG, MAN2A2, SLC9A5, SLC29A3, CD109, SIPA1L1, PCDHGB2, CYB561D1, CROT, ATP6AP2, ATRN, TMEM254, BAHCC1, PRDM16, CTAGE7P, BICRAL, HEATR5A, C6orf89, FAM20B, ARHGAP21, DNAH10OS, PAM,
CCT8P1, ZNF318, NOD1, FBXO11, DSTYK, GSTM4, RERE, SIDT2, MUM1, RAB14, RBMS1, WDR26, LAMP1, GABPA, CPT1A, SP1, ZNF135, CRTC3, PLPP3, KIAA0232, PODN, NFE2L1, FKTN, ARHGAP23, KIAA1671,
IQSEC1, RALGAPB, PTP4A3, CBX3P2, RPRD2, KAZALD1, NSD3, KLHL13, MN1, TMEM131, RHBDD1, C11orf87, RAPGEF2, NPR3, KLHL20, USP25, SLC5A9, ARHGAP17, MID1, RPTN, FKBP9, SLC30A1, PCDHGB7, PHLDB1, TMEM50A,
EXTL2, KLF13, AHNAK, FAM234A, THNSL1, MEGF9, LRRC8D, PEAK1, PTPRA, LIMA1, ZNF621, NEO1, TRABD2B, GIT2, TFCP2, COL1A1, MIA3, PAPSS1, HSPA12A, ZFP28, TOX, KIF28P, NHS, JAM3, MMAA,
RBM43, ANGPTL5, SEC63, PRDM2, CMTR2, SAMD9L, TMED10, CNTD1, SPIRE1, TSSK4, SOS1, PROS1, IFITM10, FAM8A1, LDLRAP1, SYNJ1, SYPL1, RTN4RL1, TARBP1, MT-CYB, KLHL27, LURAP1L, PIGT, CCDC39, CCL27,
FLRT3, ALX3, UBE2G2, UBQLN2, KLF3, ZMYND15, SDHDP6, VSTM2L, KLF4, GLG1, BMS1P3, EYA2, CDC50B, TLR1, OGA, COLQ, UBE2Q1, LHFPL2, ZKSCAN1, GTF2I, ZFP91, CIC, CACNA1C, ZNF521, FGF18,
KCTD3, C21orf140, RP11-927P21.5, ZNF607, OTUD4, ATP5PBP5, ATP9A, SLC9B2, PLCD4, SMIM14, ZFP62, EPHX1, MEF2A, ANO8, FOXJ2, ZNF10, RP11-96C23.11, LPIN2, SEC24B, RIMKLB, ANKHD1-EIF4EBP3, ZDHHC5, SGMS2, CST6, FBN1,
RP11-73B2.6, CDR2, SESTD1, NCOA6, RCBTB1, RP11-242D8.3, ITFG1, ASXL2, IFNAR1, ZFP3, ADAMTS2, IKZF4, MAP1B, PCDHB16, LDB2, WIZ, TBC1D19, GALNT1, CDK5RAP2, CCDC191, R3HDM2, CSGALNACT2, ZNF449, TMEM248, NAALADL2
